intellectual developmental disorder and retinitis pigmentosa; IDDRP
Homo sapiens, GenCC gene-disease validity submissions

Identifier: MONDO:0032594

Genes (1):
- SCAPER (S-phase cyclin A associated protein in the ER): moderate (autosomal recessive, Ambry Genetics); strong (autosomal recessive, Labcorp Genetics (formerly Invitae)) PMID:28794130; strong (autosomal recessive, G2P) PMID:21937992 PMID:28041643; definitive (autosomal recessive, ClinGen) PMID:28794130 PMID:30723319
